# hsa-miR-3136-3p

Organism: Homo sapiens
Source: Harmonizome dataset TargetScan Predicted Nonconserved microRNA Targets
Set type: microRNA
Association: target gene-microRNA associations predicted using nonconserved miRNA seed sequences
Measurement: association by computational motif search

Genes (408):
DEFB1, LRP11, TSTD3P, ADCK2, TRIB1, SWT1, CENPN, LMOD3, GNAQ, UTP3, FBXO4, LCLAT1, PATZ1, MAOA, PLCXD1, PATE2, PGAP2, RHO, BSPRY, UQCR10, AMER1, DDIT4L, DVL2, SCML1, MFHAS1,
HMGB1, GTPBP10, SLC35E3, FBXO22, KIF7, PDE1A, ARMC2, TARP, PATJ, TRPC6, TANGO6, FOXQ1, SYCE2, CLIC4, ANP32A, CCN3, PARM1, NDRG2, EIF2A, KCNN3, IRF5, SLITRK5, IQCJ, FAM161B, IFNAR2,
CD200R1L, ARHGAP44, PRR23C, CD209, MSANTD2, SPCS2, C8orf48, ADD2, EDNRA, TRMT61B, SLC22A9, AGTPBP1, TRIB3, ZNF320, REXO4, BMI1, GDF10, LPL, COMMD3-BMI1, ERCC6L2, C12orf43, TMEM156, ZNF346, VSIG10L, TWF1,
HOPX, IL6R, RHOT2, RPL10L, THNSL1, ZNF461, MRPL15, DIP2B, RCAN1, CYTH4, EPAS1, CEPT1, MAGI3, ZC3H12A, NICN1, HOXD8, TDRKH, TSPAN1, NPY1R, C11orf87, STS, SERTAD1, RRP1, SPRING1, SEMA4D,
GNG7, MIR646HG, ALG1, TIMM50, SH3PXD2A, CDC42EP3, DPAGT1, FGL2, CHRNA10, FIP1L1, SECISBP2L, MAPK8, CHURC1-FNTB, ZNF182, NUP93, TMEM97, TMSB4Y, RNF7, FAM153A, HHATL, ELAC1, HTR3C, DUSP26, HTR6, CMTR1,
FOXH1, FNTB, EVPL, SRSF12, PALB2, SUGP2, MAGEA6, LRRC55, ELMO2, GK, C11orf52, SPTSSB, SPINT1, BCR, ETF1, MSL3, KLHDC10, GPR146, LOC100507462, RRP7A, LIMK2, ETS2, LRRC40, IPO7, GMPR,
HTRA1, SPRYD3, CAVIN4, USP7, PTK2B, FKBP11, ADRA2B, ITGA5, MMP14, CAMKK1, EPG5, ZNF845, SCAMP4, MXRA8, ZNF746, RNF135, PTPRJ, TERF1, CYP11B2, PARP12, OGDH, FAM20A, AP1G1, BAG1, PYGM,
DDIT3, NFIA, PPARA, MMP10, NIPA2, CTSS, WTAP, SH2D5, STING1, UGGT1, KIF16B, FBXO27, UNC13D, TMED5, HERPUD2, PCSK7, CFAP65, EPB41, VSIG4, BCL11B, SGPP1, PLEKHG4B, TEP1, RNF121, OLFM3,
TMED2, ZBTB42, KCNRG, CD28, GPR148, MGMT, ZNF761, TIFA, UNC119B, TRIM25, TCTN3, PBX1, IL1R1, MAK, S100A14, GRIK3, TRIB2, IL31RA, ABCA2, FLVCR2, ODF2, RUNDC1, KPNA3, NTSR1, FSIP1,
AGPAT5, REPIN1, PTPRU, TMEM8B, TSLP, SPNS3, SERINC1, NIPAL1, GRB2, CYBC1, ETFRF1, GATA6, TMEM237, GOLGA7, MAFA, GXYLT1, RASEF, SERPINB8, SENP1, SYNGR3, ARHGAP31, TCF7L2, PSPH, FSTL3, ACTC1,
FRMD4A, ASPHD2, NEK7, XRN1, CDKL3, MXI1, RNF38, ST14, NAP1L1, CDC42BPB, INCENP, ANKEF1, SLC35A2, MTMR2, UACA, ELF3, NEXMIF, SLC6A4, NUAK1, SLC7A14, NAV1, ZBTB47, GIT2, CLEC16A, KCNJ9,
TMEM219, RAVER1, BIRC6, ZNF785, RALGAPA2, MMP25, RASL12, ATG101, CFAP44, DENND2B, GSTM4, DIO2, LMTK3, ZNF180, ZFTA, SPPL2B, GTF2B, FHIP2A, ABCC1, AGAP3, MAPK14, KCNV1, CYP11B1, TMEM235, ZNF578,
ACVR1B, LIN28B, ELP5, HROB, LRRC31, GBP6, PCDHB9, GALNT6, ITGBL1, ZNF774, SLC16A1, MTF1, NEUROD1, GIGYF1, CBX6, SLC13A1, NKX2-8, SMC4, DGCR2, CT55, SELENBP1, ETV5, LRWD1, TGFB3, SERF1A,
SERF1B, H2AB3, KCNMB3, SCN4B, NME3, SLC30A2, PDPR, GK5, FBLIM1, NIBAN3, WSB2, SLC44A1, H2AB1, RASAL1, KLK11, PVRIG, CNOT11, PPP1R9B, CYFIP2, DOCK1, BTG3, SLC38A2, RECQL5, PCDH20, DPT,
NFKBIE, GNL3L, KLHL6, SYNPO2, CLEC9A, MAGI1, ROR1, RAB11FIP2, REG4, PCYOX1, GPANK1, AREL1, PRSS36, VPS26B, DUSP16, LRRC8B, SIX1, MED17, PBOV1, RSPH3, LUZP4, TMCO1, HGF, ACSM2B, SNX19,
CATSPER2, KIAA0319, ACSM2A, SDC4, TESMIN, KMT2A, HPSE2, TMEM100, BTBD9, EFCAB13, DPY19L4, TPD52L3, ANKRD22, ODC1, ZNF510, PDE6A, VASH1, KCNK5, SSH2, POU2F3, AP1B1, E2F1, MUC7, CHIT1, SHC1,
GZF1, SLC28A2, AKAP8, SACK1C, STKLD1, ELOVL7, HEYL, HTR4

Link: http://www.targetscan.org/cgi-bin/targetscan/vert_70/targetscan.cgi?mirg=hsa-miR-3136-3p
